Set: lateral tuberal nucleus, left
Species: Homo sapiens
Database: Harmonizome dataset Allen Brain Atlas Adult Human Brain Tissue Gene Expression Profiles
Set type: tissue
Association: gene-tissue associations by differential expression of gene across tissues
Measurement: gene expression by microarray

High expression (1248):
PPARG, SERPINE2, PRKG1, ECT2, OPRK1, SKIL, TYW2, RERE, HAMP, KIF20B, LPIN2, TMEFF1, PRR5-ARHGAP8, CYP4F11, DR1, LINC00689, TCERG1L, MAN1A2, SNRNP27, IL7, RNASE6, COX7A2L, NHLH1, RFLNB, TDRD5,
LGALS2, P2RX2, SPATA31E1, SOHLH2, SDHAF4, KRTAP10-7, APBB1IP, PTH2R, ASCC3, IL37, BCL9, PTPRO, PACRGL, USP46, OTUD6B, MS4A6A, TMEM181, LCE1E, CASS4, LOC100131532, GRIN3A, C2orf80, CAPN8, PCDHB4, ZAR1,
MAD2L1, LINC00239, DIAPH1, NIPAL1, GPD1L, NXF5, KANSL1L, AGRP, TMEM50A, CD79A, NAA30, GPC3, FHOD1, SSTR1, NXF2, STARD7, LHFPL2, CCDC87, IGFBP4, ADRA1A, ENDOU, ATP6AP2, SLC22A1, ALB, GPR84,
VN1R2, SLC35E4, ZNF831, IKBIP, PGRMC1, RCN1, PPP4R4, MATN2, RGS17, C20orf173, KCNIP4, LOC389607, S100Z, COX16, LRIF1, MRPS6, MOCS2, UTRN, DDX10P2, ISL1, PAM, NOX5, ARHGAP15, FAM238C, MAP2,
OTP, SSBP1, GUCY1B1, SORCS3, ASF1A, SEMA5A, CD5, CLIC5, QRFPR, SPIC, TAGAP, SMARCD3, GNG10, UBQLN2, CDYL2, RSU1, C6orf89, ACSM5, PCDH18, RPS6KA6, ZNF674, ATP5F1E, LOC100132240, LIPC, SUFU,
TRIM14, LRTM3, TEK, RAP1B, IRS2, CFAP47, MCTP2, SERTAD4, SLC22A4, ALDH5A1, MCOLN3, LAMTOR2, TMEM47, RND3, SALL4, SYT6, PIWIL2, GALNT1, GRN, RESP18, HDC, SST, DMGDH, TDRP, NAA38,
SYS1, APOC1, MS4A7, NEBL-AS1, OSBPL10, ARL13B, SMAD5-AS1, RANGRF, PBDC1, TMA7, GLRX5, HHAT, IL36R, LDAH, ZNF484, RPP40, RAB40B, TTC22, MCCC2, TLR6, ATP2B4, NEB, GUCY1A1, SLC4A7, ADIPOR1,
PDCD5, FAM162A, IGFBP3, FCGR2A, SEL1L2, CHUK, LOC642929, JAG1, C5orf22, DIRAS3, C1QC, ASB12, PUDP, PYCR1, KCNA4, DHRS4L1, SARAF, SIRPD, SLC35G4, SMIM11, EXT2, SIX6, PRDM15, DLL4, HEY1,
TRHR, P2RY12, ALCAM, ADAM28, WBP4, ZHX1, TSHZ2, LOC284412, CEP70, ERCC8, RAB3C, HLA-DMB, ANOS1, NEK6, JCHAIN, TOX2, HACD2, EEPD1, DNAAF1, RBM12B-AS1, TIPE3, TMEM260, CDC50A, TNFSF14, PLD4,
AKAP14, SV2C, NLRP2, PMCH, SEL1L, EPCIP, INSM2, TBX3, MSR1, TMEM272, SLC38A8, SPATS1, FCGR2B, TXLNB, MAOB, UBE2B, ATP10D, C16orf46, NID1, APCDD1, OR13C5, HNRNPH2, ANKRD42, GBP7, SKA3,
ENY2, MS4A6E, GABRG3, CTSO, FATE1, SESN1, GRM8, MCAT, RASA1, TFEC, DOK6, VDAC1P1, ZNF826P, TOR3A, BCOR, IBSP, OSBPL11, AASDHPPT, RPP30, PHLDA1, MRC1, HAND2, GAD1, RRP1B, MEIG1,
CLCF1, ITFG1, TUSC3, SUPT3H, TNFSF13B, SCAMP1, NUP62CL, ABCC9, TBC1D28, LRG1, F8, JHY, SP140, ZNF583, MRPL17, LOC728024, FAM181A, SMYD5, RAB12, CENPK, CDNF, KCNJ1, SPRR1B, GOT1L1, GNG2,
NLRP4, SDCBP, TUBB1, HEXA-AS1, KPRP, RRAGB, SPIRE1, ABCC4, C22orf31, HPSE, LYVE1, GPR34, LINC00574, AMACR, KRTAP19-2, PPP1R2, MAMLD1, PRRX1, VASH2, SLC3A1, UQCC6, ATP6V1D, OPRM1, HCST, APOC2,
GEMIN5, SEC23IP, RACGAP1, PADI6, PTPN9, UTS2B, CENPH, CEP57L1, TBC1D26, DKK1, UTP20, G3BP1, UQCC2, CCDC102B, PLK4, SLC36A2, CHST11, CPED1, EIF5, WDR36, PAPSS1, SIVA1, LAIR1, AVL9, ACTL8,
ASB15, NR1I3, MSANTD1, LOXL3, IFT20, CRNKL1, RHPN1, PPP1R2B, NOS1, GPC4, MS4A4A, ATP5F1EP2, RAB2A, ZMYM2, CD200R1, TNFRSF13C, EOGT, SAMHD1, OTULINL, TAS2R4, RAB40AL, HYMAI, ZBTB33, ATF6, ANPEP,
PALS2, ADH4, SP140L, PDIA6, ZFAND5, CHEK2, SULF2, PI15, PDCD1, P2RY13, UBL5, EXO1, AKNA, ZNF443, NALCN, CYBB, AURKC, LRP11, CDK17, GADD45B, UTP25, IFI27L2, MRPL44, PRELP, TRPC4,
MIS18BP1, PJA2, FABP6, TLR4, C3orf52, CMTR2, PCDH11X, NPVF, KPNA4, FSIP1, SMG8, CTAGE9, LDB1, IGSF6, DHRS4-AS1, UFM1, NSG2, ACOT12, LCE1C, SCOC, CDH4, GMFG, DPP7, PSMG4, ITPR2,
KANSL1-AS1, VSIG4, PLA2G4E, SAMSN1, PKIA, PNPLA5, NDFIP1, ATP5IF1, DNAL1, TAF7L, BLNK, PTPRN2, MTCH2, MIA2, MIPOL1, NRP2, FAM90A1, LYPLAL1, FCGR3A, MGC45800, PCDH11Y, LINC00839, BMPR1A, PTPN7, DOCK10,
LINC00471, ATE1, GSTM1, VOPP1, HLA-DQA1, LOC728485, BBS12, CBX5, OSMR, SCN7A, OR2G6, KLHDC8B, TRIM34, BARX2, PLEKHA3, DACH1, TMEM232, MORN2, OCA2, GNPDA1, TGIF2, RAMP1, ARMH3, DEFB128, UBR5,
CD46, PTRHD1, LRCH2, TUBB, CCDC169, GALNT16, DNAI1, IGFL4, SLC18A2, LOC100132147, SAXO4, CTAGE11P, PCDHB5, ENTPD7, C12orf60, PSMD9, CYP4F12, C1orf52, STEEP1, DNAJC24, E2F5, USP53, SYTL5, MMAA, OR6N1,
PPIL1, RPL3L, PTBP3, MAP2K5, FDXACB1, NIPSNAP3B, ACTRT1, OR2T34, RNF187, SELPLG, FLJ32790, TLE3, NELFA, ATP6V1E1, THNSL1, GIMAP2, NDUFAF8, CACNG6, MT1H, MPPED2, LIG4, TLE6, CYB5B, IFT52, HTR2C,
ELAVL1, TMEM254, TMEM65, DOCK11, ADAMTSL1, SEM1, IL18, KL, FNDC9, WNT2, RNF7, COG5, MTHFD1, TPT1P9, NPPB, SH3RF1, JAM2, GJB7, ZNF286A, GNAL, TANK, ACSL4, PTAFR, NDC1, NDUFA3,
NAA50, SLC30A10, CTAGE6, UMPS, DIPK1A, B3GAT2, SCAND1, RTP5, GTF2H5, GDF6, TMTC1, PRPF18, CEPT1, CLEC7A, DRC12, LINC02880, NEK10, PLXDC2, CYP4Z2P, ZNF300, PPID, NLGN1, NCAM2, THBS1, KRTAP3-1,
TEX46, KPNA2, FOXB2, CTTNBP2NL, MRPL20, HDGFL1, POLR1F, GDAP1, NAPB, EPHA7, DEFB129, IL13RA2, RBM43, CNTNAP3, AIF1, GMFB, NOLC1, TTC8, SLK, CCDC88C, PLAA, THRA, DERL1, WDFY1, LINC02694,
LRIG1, SNX7, GDPD2, CD86, TDRD12, MRO, FBXL21P, GAD2, NSUN7, RNGTT, TRIM38, LRP8, GNLY, MRPL3, BCKDHB, ABHD1, LINC00937, CCL15, LOC100128816, NPNT, DENND10, GPR183, HERC4, DDR2, KICS2,
PHKA1, SOAT2, HIGD2B, STON2, LMBRD2, CASC2, DHX57, LRPAP1, MTARC1, DYRK4, HTATSF1, QPCT, PARD3B, TMEM102, DHRS4, WDHD1, TMEM45B, DTNA, LOC642852, UCHL3, FOXD4L4, LOC100129361, FBXO3, DLX3, KLHL4,
RGS9, SIL1, TRAIP, MIR137HG, SLC10A4, MAGED4B, TBC1D22A, MARS2, ZNF542P, PMEPA1, TMEM17, SPMIP2, KLHL13, LRRC3, S100A3, GRM7, ZC3H14, MYBPC2, CATSPER3, ALDH1A2, SPATC1L, GLYAT, NCBP2, TLR10, CCDC40,
ZC3H15, PINLYP, CALHM6, OR11H4, AOAH, DCTN1-AS1, TRPV3, ANKRD30BP2, ISM1, HMGB1P1, SPTLC1, EBI3, KCNAB1, RNASET2, FCGR3B, SLC17A5, NFATC2, MRPS17, PPP1R1C, PIK3CG, HTR1D, TEX15, GLOD4, LSM7, NORAD,
NIFK, SULT1C2, USP10, MPEG1, LRRC36, SEMA4A, CLPTM1L, LINC00319, RNF32-DT, P2RY1, ADRA2C, OPA1, CD84, H2BC4, SMIM30, BIN2, OR10V1, GIP, MSTN, LRRC30, ZNF790, LAPTM5, PCNX1, BEX4, PRSS36,
BORA, SLC2A12, HNMT, ANKRD20A7P, C1QTNF7, CNOT9, SDHAF3, AGBL1, MRPL1, TIPE2, SNX31, CLDN1, GALNT3, SLC30A5, NXNL2, RNF19B, ANKRD45, CC2D2B, CFI, MANEA, TOR1A, PNPO, SPINT3, BRWD1, PYGL,
SLC9A7, HAND1, GPATCH11, VENTX, PRKD1, USP12, TXNL4A, LOC392145, STAG3, IL22RA2, FRS2, ATL1, NPTN, CAMLG, GGH, JUNB, RPL38, MOB1A, KDM1B, LCLAT1, EVPL, FYN, LOC392196, TSPAN3, KCNJ5-AS1,
RNASEH2C, ZMYM3, TNFSF4, CEBPD, FAM86C1P, MYH15, FCGR1BP, ZC2HC1C, POTED, CCNT1, CCNO, LOC375196, CDKN1A, C2orf81, NKAIN4, AK8, GRB10, RGS1, FNBP1L, DCLK3, HSP90B1, GPR75, WNK3, FAM182A, C1QB,
ZNF267, TMEM131L, CYLD, H2AC20, GBA3, RGS10, HMGCLL1, SUMO3, C10orf67, TOP1P1, ECEL1, RAB23, CLDN20, TSNAX, ZNF597, CTSS, LYPD6, MC3R, NSF, PSMB10, ATXN10, TMEM248, CMKLR1, SEC61B, LOC727799,
TMEM63B, PLCB2, C1QA, TPRX1, TPH1, WEE2-AS1, PPHLN1, PITPNM3, CREB3, MTM1, IQCJ, TMEM243, UGT3A1, CCDC122, OR1E2, KLHL35, RNASEH1, SFTPB, MRPS33, ANKRD37, PTPRC, CMKLR2, INSL5, ZNRD2, TNFRSF1A,
KRTAP4-3, KIF22, ETFRF1, ZCWPW2, KRTAP5-AS1, SLX4IP, SLC29A3, TRIM61, ZBED11, MYOZ1, H2BC13, C20orf141, SLC32A1, SPINK8, RD3, OR2AT4, TMEM231, GABRA5, PPP6C, SLMAP, C9orf152, CRIPT, DNAH9, RPL26L1, HCLS1,
ITGB7, CYTH4, AQP7P1, MYL6B, PITX2, CXCL2, VWDE, ADCYAP1R1, CCDC81, CHODL, PTP4A1, H2AB1, SCML4, LOC100129034, FHL1, PALM2AKAP2, LACTB, H2BC6, SPA17, CATSPER4, TAF10, RPEL1, IL10RA, SUMF1, CREM,
BCL11B, HSPH1, SRGN, SARDH, C8orf48, LPAR6, DDC, KPNA3, AKIRIN1, GNG12, RIMBP2, ZNF717, MYBPC1, P4HA2, FKBP5, SCO1, CFAP58, EGLN1, OR2M7, LINC00158, ABO, SETD3, PDE5A, GEN1, ARPC5,
WDR44, CD93, NFKBIA, KLRB1, ADAMTS7, RERG, LAMA4, LOC400590, OR8H2, MBNL1, PCSK4, CCDC196, PIERCE1, WNK4, MAP2K6, ACOX1, LINC00310, RPE, SPMIP9, ADPRH, ZNF883, ZNF473CR, IL1B, EIF2AK3, SLC2A5,
TMEM43, CRLF3, CCNB2, LOC145837, ANGPTL4, CDH20, DEFB130A, DNAI4, RHBDD2, CANX, MATR3, C4A, CLEC17A, STT3B, LRP1, NKIRAS1, LOC732272, SMIM20, MACROD2, THSD7A, SEPTIN11, PRKAG2, ZNF467, TXNDC15, MAN1B1-DT,
EME2, PRKACG, HSDL2, CYS1, RPL39L, GRHL3, ECE2, CDK20, CNOT7, MYB, ALG8, ZMAT1, LOC441666, GTF2B, PNPLA8, ZNF676, CDC14A, PTGIS, DDX25, EBAG9, TIMM8B, FYB1, NKAIN3, SIGLEC10, CGNL1,
NCBP1, WLS, MAOA, PYY, CENPN, RGS20, ZBTB49, LOC340085, DDAH2, NOCT, TM2D3, RAE1, METTL26, VCL, SPATA4, SURF1, RNF150, DOLK, ADGRA3, MASP1, HCFC1R1, FPR1, C9orf78, SYNPO2, H2AB2,
AP1S2, CAVIN4, CLCA1, GPNMB, PMS2P1, SFRP2, GIMAP4, CLIC6, EPB41L4A, NEURL1B, LOC389834, KRTAP5-8, STMP1, DSC2, CNTNAP3P2, ZBTB11, TLR2, ARGLU1, RALGPS2, SSBP2, ZFAND6, CSF1R, ATP8A1, ZNF594, GRB14,
VAT1, CBL, CXXC4, NRP1, TPT1, ALK, S100A13, TMEM35A, APPL2, RADX, ID4, CAAP1, PTMS, MAD1L1, DNAJC13, SLC39A12-AS1, WDR35, LRRC52, SLC24A5, MTRES1, ABCE1, FLJ45248, CIMIP5, GSTM2, PAK1IP1,
POLR2L, FCGBP, SLC2A3P1, SRP14P1, ZNF208, SPRR2C, TAB2, FAM43A, IL36A, CABCOCO1, DRD2, OR51S1, CMC2, CD69, ABCB6, C16orf82, TRIM24, GRAMD1C, NIPSNAP3A, CHPT1, BABAM2, ABCG1, ARPC3, DNAJC5, LRRC72,
RMI2, PARM1, NNAT, GPATCH2, TNS3, RCN2, C12orf75, LINC01547, CST2, DAP3, ADAP2, PRKD3, PLD6, CALM2, ZBTB2, UGT2B28, MN1, BLCAP, CDKL4, ZMYND11, ANKRD30BL, PRKACB, RLIM, TMEM91, OR6T1,
SUN3, CD74, HLA-DMA, CACHD1, SPX, LYPLA2P1, ANXA3, NUDT7, STOM, AIRIM, OR51A7, GSTM3, SAMD8, GRIP2, SUSD4, ZNF19, MIR4435-2HG, UTF1, PDGFRL, ZNF138, ZWINT, RHPN1-AS1, RGS2, GMDS, GSTM4,
MARCHF10, OR2T27, IGSF22, H2BC3, LINC02716, LOC729141, G2E3, INTU, DACH2, MSRB2, BEX3, GABRB1, EPB41L4B, GNAS, HSDL1, ARMC2, HLA-DRB1, OR6K2, GABRB3, AMOT, CYP2C8, PHYHD1, CLEC1A, IRAK3, SGO2,
STING1, RIOK1, CMPK2, STRAP, PDK4, ZFP37, SORCS2, KCNQ4, TPD52, SLC38A6, ZMYND8, C8orf44, GSPT2, TOMM34, LPIN1, RAC2, RPN2, CST3, SPOCK3, SEMA3C, JAK1, TMEM213, MYO1F, SAXO2, CETN2,
SUSD3, WDR3, LOC728470, WDR19, ITGAX, CD200, ADISSP, SNRPD2P1, GLG1, ZNF275, DDI2, IL6, CSF2RA, HLA-DQA2, SUGCT, CIMIP2C, DEUP1, LIX1, UBR7, RAB5A, MAPRE3, BAZ1A, GAL3ST2, BCL2, PCK1,
EID3, MSL1, APOBEC3F, ANGEL2, GADD45GIP1, PET100, NRSN1, ADGRF1, TYROBP, TRAPPC2, SMAP1, PARD3, VAV1, GSTM2P1, GRHL1, APOBEC3B, NDUFA2, SETMAR, ERLIN1, UXS1, C20orf96, IFI27L1, CYTL1

Low expression (361):
RFESD, MAMDC4, LOC100128361, CSKMT, SCAMP4, CEP63, MOSPD3, LRRC37BP1, GGT1, STAT2, ST3GAL4, KRT18P65, NSUN4, FAM149B1, HDAC10, PEPD, ORC2, HAGHL, KIAA1614, ZNF410, PPOX, HCFC1, ATP9B, MOGS, AP5B1,
COMMD2, DNAJC17, URM1, TNPO3, GLIS3-AS1, AKT2, MROH1, PCED1A, KCNK6, INO80E, ZFP64, GNPNAT1, ZNF34, KMT5C, FAM13A-AS1, VPS8, ST3GAL3, TMEM145, TRIM25, LEAP2, LOC645937, RDH5, WDR62, DEFB1, LINC02210,
KLC2, ATF4, RARS2, NKAIN2, TKFC, SLC35C1, ZNF488, KIF1C, PDSS2, AGPAT4-IT1, EXD3, NUP155, EBLN2, KRT8P41, TMEM161A, AKT1, DNAJB2, PDCL, DAPK3, ZNF322P1, SPHK2, CCNB1IP1, GPATCH1, DHDDS, PHF19,
DHODH, SEMA4C, SAP30, CTNS, TTC23, CBARP, PLD2, ZNF48, PRDM8, SELENOO, KANSL2, TBL3, DDX56, RNF121, OGFOD3, DNAJC4, TIFA, ADGRA2, PKDCC, CDC42BPA, PLD5, ILK, GIGYF1, TAF15, SEC24C,
HOOK2, FAM95C, PCK2, H2AX, ASB13, MAPK7, MED22, NFKBIB, PPP1R15B, KLKB1, FADS6, LOC283683, TMEM198B, ZW10, GOLGA1, CCL27, TRIM41, HMBS, TBC1D22B, RHBDL1, EEFSEC, DCAF10, SUN2, SLC38A10, PGBD2,
PMS2P9, NKX2-6, ABCD1, DPP3, EVA1C, ODAPH, USP19, TP53AIP1, CA5BP1, KCTD8, ZKSCAN7, S100P, TEPSIN, ITFG2, CHRNA6, SLC35F6, DEFB115, PMF1, VCAN, HDAC11, ZNF562, NFATC3, PDIA2, G6PD, APC2,
AAR2, ATAD3A, PGAP2, MED12, TOM1, RBPMS2, UNK, ACTRT3, CIC, APH1A, NUP98, B3GALNT2, INO80D, CRYBA2, KANSL1, ZFYVE19, GOLGA8IP, ALS2CL, LMBR1L, STK11, MGC27345, CARS2, SLC29A2, FKBPL, TMEM109,
ZNF414, LIN52, C1QTNF6, DCPS, POLR3D, METTL21A, DHX16, NUP62, LOC100268168, SLC35B3, ZKSCAN5, RAB9BP1, EDC4, PLPP7, SMAD9, CRCP, PTGER4P2-CDK2AP2P2, PTDSS2, AIMP1, DELE1, NSD1, URB2, DNPEP, ZNF347, TYK2,
TRIM13, PTCH2, KCTD9, CASP9, TRIM35, ZNF70, DMPK, WDR24, FLNA, RRS1, CEP162, ALG12, ZNF557, INPP5J, PRKAG1, DAZAP1, RAB37, SULT1A3, NLRX1, LOC645195, PIP5KL1, RHOF, EDC3, MED25, FLT3LG,
PRKAB1, ZNF3, NCSTN, GIT2, RAB35, UCKL1, DES, ARHGEF18, ZC3H10, ZNF76, GANC, MAGI3, TRIM26, CDHR2, ELAVL3, NRIP2, MED8, GBF1, KCNJ11, C2CD4D, ST7L, ARIH2, USP28, PLA2G6, ERICH1,
TKTL1, MRI1, ITGB1BP2, ALOXE3, TFE3, SECISBP2, IFT172, PMM2, TBC1D10B, TRAPPC8, LCOR, TYSND1, SCRT1, AMH, GPR161, TIGD3, ROBO4, TAS2R14, RER1, CLK2, FLJ30901, GZF1, SLC11A2, IPO13, MNS1,
PITPNM1, EXOC3, MEX3B, DDHD1, INO80, PRR15L, RP9, KGD4, ZNF135, POU2F3, LOC100130357, ZNF444, ITGA11, KRTAP21-1, RAD54L2, HIRIP3, SLC7A6, NRDE2, CCM2L, SIK2, DLST, ROR1, ZNF544, FIZ1, GDPGP1,
SPATA24, TRAF4, TEX261, CORO1B, GOSR2, MAN2A2, MEN1, ZBTB8OSP1, CHRNA2, SFI1, ELP6, PAQR4, LRRC37A4P, D2HGDH, FAM168A, PDAP1, ZBED5, ZNF586, CYB561D2, KPNA6, OSGEP, LOC100288570, AMOTL1, LINC00174, TSC1,
SPATS2L, GRAMD1A, TBC1D16, SLC25A45, PIN4P1, SDHAP1, ZNF337, NCOA7, RPRD1B, C22orf46P, ZC3H12D, LYPLA1, EPM2AIP1, MIGA2, TMEM129, KLHL17, TRAF1, FAM76B, EEF2, FRMPD1, TSPAN9, ENTPD2, TTLL13, FRMD5, SNRNP40,
SETD1A, ANKHD1, NKX2-1, ENTR1P2, LLGL2, ANKRD18B, HCAR1, ZNF639, COG4, EIF3A, OR10K1
